Gene list: SPIB
Species: Homo sapiens
Database: Harmonizome dataset JASPAR Predicted Transcription Factor Targets
Description: Spi-B transcription factor (Spi-1/PU.1 related). The protein encoded by this gene is a transcriptional activator that binds to the PU-box (5'-GAGGAA-3') and acts as a lymphoid-specific enhancer. Four transcript variants encoding different isoforms have been found for this gene. [provided by RefSeq, Sep 2011] (NCBI Entrez Gene Database, 6689)
Link: http://www.ncbi.nlm.nih.gov/gene/6689
Set type: transcription factor
Association: target gene-transcription factor associations predicted using known transcription factor binding site motifs
Measurement: association by computational motif search

Genes (740):
AAA1, ABCA2, ABCB6, ABHD6, ABLIM1, ACADS, ACAP3, ACOT7, ACSF3, ACTG2, ACTL7A, ACVRL1, ADAMTS15, ADARB2-AS1, ADCY6, ADRA1A, AFF2, AGPAT1, AICDA, AIMP1, AK3, AKR1C4, AKR1D1, ALDH1A1, AMIGO1,
ANKRD20A11P, ANXA6, AP2B1, AP3B2, APBB3, APOC2, APOH, ARHGAP9, ARHGEF3, ARMCX3, ARMCX5-GPRASP2, ASAP1, ASB16-AS1, ASB4, ASF1A, ASIC1, ASPN, ATP5MC3, ATP6V1G2-DDX39B, ATP7B, AURKAIP1, AWAT1, B3GALNT1, B3GNT9, BBS10,
BCL2L1, BCRP3, BFSP1, BMP5, BPIFB2, BRD2, BRDT, BSND, C1orf198, C1orf210, C1orf50, C1QTNF2, C1R, C4BPA, C4BPB, C6orf118, C9orf40, CACNA1E, CACNA2D2, CACNG4, CACNG8, CADM4, CASKIN2, CASP2, CBR3,
CBX5, CCDC70, CCL13, CCNG2, CCP110, CCSER1, CD109, CD200, CD226, CD48, CD84, CDH8, CDHR2, CDIPT, CDK1, CDKAL1, CDKN2A, CDYL, CEP162, CEP55, CERK, CERS6, CFAP107, CFAP144P1, CFAP92,
CHI3L1, CHMP4A, CHRNA5, CIMAP2, CKB, CLCNKB, CLN3, CLSTN3, CLYBL, CNDP1, CNRIP1, COL4A3, COMP, COPG2, COPS3, COQ2, CPA3, CPLX1, CPO, CPOX, CRACD, CRBN, CREB3L4, CRIPTO, CRNKL1,
CRYBG1, CSF1, CSN1S1, CSNK1E, CSNK2A3, CST11, CTSL, CUL2, CXCL17, CXorf66, CYC1, CYP1A2, CYP21A2, CYP2C9, CYP4F11, DAGLB, DALRD3, DAOA, DBF4, DCN, DDX39B, DDX3X, DERL3, DET1, DGKH,
DHRS1, DHRSX, DIO3OS, DIPK2A, DIRAS1, DLX5, DNAH8, DPH3P1, DPP7, DPP8, DRAXIN, DRC8, DRC9, DSCAML1, DUSP16, DUSP18, DYNLT4, EFS, EGR2, EHBP1L1, EHMT2, EIF2AK3, EIF3B, ELAVL3, EMC2,
EMD, EML2, ENTHD1, EPHA10, EPS8L1, ERBB4, ERICH5, EXOC3L1, EXPH5, FAM117A, FAM117B, FAM120B, FAM135B, FAM169A, FAM225A, FAM225B, FAM227B, FAM50B, FAM66A, FAM66B, FAM66C, FAM66D, FAM66E, FAM78B, FAM9A,
FAR1, FBXL5, FBXW8, FCGR1A, FCGR1BP, FDX2, FEZF2, FGF6, FGFRL1, FLACC1, FLG2, FLII, FLJ45079, FLOT1, FOXD3, FRZB, GABRA1, GANAB, GARIN6, GATA5, GATC, GBP1, GCHFR, GDAP1L1, GDF11,
GJB3, GMDS, GMPPB, GNAI1, GNAI2, GNL1, GOLGA8CP, GOLGA8DP, GOLGA8EP, GOLGA8F, GOLGA8G, GOLGB1, GOLIM4, GPAT2, GPAT3, GPATCH2L, GPBP1, GPBP1L1, GPC1, GPHRB, GPI, GRB7, GSX1, GTF2H2, GTF2H2B,
GTF2H2C, GTF2H2C_2, GTPBP6, H2BC13, H2BP1, HACD4, HARS1, HCG22, HCG26, HCG4B, HCN4, HCP5, HLA-E, HOXB5, HOXC11, HOXD3, HOXD9, HSD17B14, HSF2BP, HSP90AA4P, HSPA14, HSPB6, HYDIN, IER3IP1, IFT81,
IGFBP2, IL12B, IL18RAP, IL20RA, IL20RB, IL40, ILF3, ILK, IMP3, IMP4, INPP5E, INSIG2, INTS1, INTS14, IPCEF1, IQCK, IQSEC1, IQSEC2, IRF5, ITGA6, ITIH1, JAGN1, KANK4, KCNC4, KCNE2,
KCNG4, KCNV2, KDR, KIAA0040, KIDINS220, KIF1A, KIR2DL2, KIR2DL3, KLF4, KLHDC9, KNCN, KRABD4, KRT28, KRT35, KRT78, KRTAP1-3, KRTAP19-3, KRTAP24-1, KRTAP9-4, KRTCAP2, LCE4A, LDAF1, LDHA, LECT2, LILRB4,
LIN28B, LINC00221, LINC00272, LINC00320, LINC00515, LINC00685, LINC02860, LMO3, LMX1A, LOC100129917, LOC100132831, LOC100268168, LOC150935, LOC283332, LOC286083, LOC286238, LOC339807, LOC401242, LOC643733, LOC644145, LOC644936, LOC646214, LOC646743, LOC727924, LOC730102,
LOC90784, LPAR6, LRRC8D, LRRN1, LSM2, LYG1, LYRM1, LZTS1, MAK, MAN2B1, MAP1S, MAP2K6, MAP9, MARCHF1, MARCHF10, MBNL3, MCF2, MCM9, MED7, MEST, MGAT1, MILR1, MIR1250, MIR126, MIR1288,
MIR133B, MIR195, MIR300, MIR340, MIR3648-1, MIR3685, MIR3687-1, MIR376C, MIR3942, MIR410, MIR4284, MIR500B, MIR520H, MIR548C, MIR550B1, MIR553, MIR615, MIR670, MIR758, MIR885, MIR9-3, MKLN1, MLH1, MLST8, MRAP2,
MRPS21, MS4A14, MS4A4A, MSL3, MT1G, MTCH1, MTRR, MYADM, N4BP1, NADK, NAP1L4, NARS1, NBPF14, NCBP2, NCF2, NCS1, NCSTN, NDFIP2, NECAB1, NECAP1, NECTIN3, NEU1, NFATC1, NFE2L1, NFYC,
NIF3L1, NIPSNAP3A, NKX6-2, NOL4L, NOS3, NPY5R, NRBP1, NRN1, NSMCE4A, NUDCD1, NUDT9, NUP54, NXPE3, OCSTAMP, OGFOD1, OLFML1, OLMALINC, OPN4, OR1D2, OR2D2, OR4C16, OR4D2, OR4F15, OR52A1, OR52K2,
OR5A2, OR6A2, OR6C68, OR8G1, OSBPL5, OSGIN1, OXR1, P2RY6, P4HA2, P4HA3, PAIP2, PAX1, PCDHAC2, PCDHGA9, PCGF1, PDE4C, PDE6H, PDE7B, PDE9A, PDSS1, PEX14, PEX5, PEX5L, PGAM1, PGAM4,
PGBD2, PGGHG, PGPEP1L, PHF11, PHGR1, PHLDA2, PHLDB1, PHOX2A, PI4K2B, PIH1D2, PILRA, PISRT1, PKNOX1, PKP2, PLCL1, PLCL2, PLCXD1, PLEK2, PLEKHA5, PLEKHB1, PLPP3, PMEL, PMP22, PNCK, PNMA5,
POLR2J2, POMP, POU3F1, POU3F3, POU4F3, POU5F1, PPCS, PPIL2, PPM1B, PPP1R3C, PPT2, PPY, PRDM8, PRELID3B, PRICKLE1, PRKACG, PRKAG2, PRKAR1B, PRLR, PRMT6, PRPF40A, PRR4, PRRC2A, PRRX2, PTAFR,
PTCHD3, PTGIS, PTGR3, PTH1R, PTP4A2, PTPRA, PTPRS, PTTG2, PVALB, RAB15, RAB3GAP1, RAB42, RAB43, RABL3, RAI2, RANBP1, RBM24, RBP4, RBPMS, RCOR1, RCSD1, REXO1L1P, REXO1L2P, RFLNB, RFX4,
RGMA, RGS3, RGS9BP, RHOXF1, RIBC1, RMDN2, RNF39, RNLS, RNU12, ROBO2, RPL27A, RPL30, RPPH1, RPTOR, RRAGC, RSPH1, SAMD10, SCARA3, SCARB1, SCNN1A, SDHAP1, SDHAP3, SEBOX, SECISBP2L, SELL,
SELP, SELPLG, SEM1, SEMA3G, SENP8, SERPINA10, SERPINA5, SESN2, SEZ6L2, SGK2, SH2D1A, SH3GLB1, SHISA6, SIRAL2, SLC13A3, SLC19A3, SLC1A4, SLC25A26, SLC28A1, SLC29A4, SLC31A2, SLC36A4, SLC39A2, SLC5A8, SLC67A1-AS,
SLC6A12, SLMO2-ATP5E, SLX4IP, SMAD7, SMAP2, SMIM12, SMIM19, SMTNL2, SNIP1, SNORA71D, SNORD114-28, SNORD116-16, SNORD116-18, SNORD2, SNORD32A, SNORD36A, SNORD51, SNORD91A, SP6, SPACA6, SPATA2L, SPEG, SPMIP4, SPMIP6, SPMIP7,
SPRR2B, SRD5A2, SRGAP2, SSC4D, SST, ST3GAL5, ST6GALNAC3, STAMBP, STIMATE, STIMATE-MUSTN1, STK11IP, STOX1, STT3B, STXBP3, STXBP5L, STXBP6, SULT1C3, SUPT4H1, SYBU, SYNGR1, SYNGR4, SYNJ2, SYP, SYS1-DBNDD2, TAB2,
TALDO1, TAS2R13, TAS2R42, TBC1D9, TCEAL1, TCF19, TDRD12, TDRD3, TEX47, TFAM, TFDP1, TGIF1, THAP12, THOC5, THRB, THSD7A, TIMM10, TIMM22, TM4SF5, TM9SF2, TMED10, TMEM127, TMEM135, TMEM140, TMEM147,
TMEM161B, TMEM168, TMEM98, TMPO, TNF, TNFAIP6, TNFSF18, TNXB, TOMM5, TPD52L1, TRAF3IP2, TRIL, TRIM16, TRIM26, TRIM35, TRIM39-RPP21, TRIM40, TRIM43, TRIM43B, TSLP, TSPAN17, TSPEAR-AS2, TSPYL6, TTC9B, TTI1,
TTTY18, TUBB3, TUSC2, UBE2R2, ULBP2, UQCC3, UQCC5, USP6, UTP23, VARS1, VCF2, VENTXP7, VPS26B, VPS39, VSIR, VTA1, WASF2, WASHC2A, WASHC5, WDR11, WDR46, WLS, WNK3, WNT8A, XRCC5,
YES1, ZBED6, ZBTB16, ZBTB18, ZC3H14, ZEB2, ZFP57, ZNF350, ZNF467, ZNF544, ZNF662, ZNF676, ZNF823, ZSWIM6, ZXDA
